# GAAGCGC

Organism: Mus musculus
Source: miEAA, miRBase Seed family mature

microRNAs (1):
- mmu-miR-3080-5p
